Organism: Homo sapiens
Source: Human Phenotype Ontology gene annotations

Genes with this phenotype in their diseases (4):
- TWIST1 (twist family bHLH transcription factor 1): TWIST1-related craniosynostosis (OMIM:123100, 1/2)
- TCF12 (transcription factor 12): TCF12-related craniosynostosis (OMIM:615314, 18/72)
- ZEB2 (zinc finger E-box binding homeobox 2): Mowat-Wilson syndrome due to monosomy 2q22 (ORPHA:261537, very rare); Mowat-Wilson syndrome due to a ZEB2 point mutation (ORPHA:261552, very rare)
- DHRS3 (dehydrogenase/reductase 3): craniosynostosis-scoliosis syndrome (OMIM:621499, 1/1)

Phenotype: Right unicoronal synostosis
Unicoronal synostosis affecting only the right coronal suture.
Identifier: HP:0011317
Parent terms: is a Unicoronal synostosis
